# ataxia-telangiectasia-like disorder 1

Organism: Xenopus laevis
Source: Alliance of Genome Resources disease annotations
Evidence codes: IEA electronic annotation

An autosomal recessive cerebellar ataxia that is characterized clinically by progressive cerebellar degeneration resulting in ataxia and oculomotor apraxia and that has material basis in homozygous or compound heterozygous mutation in the MRE11A gene (MRE11) on chromosome 11q21.

Associated genes (1):
- mre11.L (MRE11 homolog, double strand break repair nuclease L homeolog): implicated via orthology, IEA based on MRE11 (Hsa)

Identifier: DOID:0081384
Synonyms: ATLD1; MRE11-RELATED CONDITION
Parent terms: is a Ataxia Telangiectasia Like Disorder
